NPM1 (Homo sapiens): relations recorded in curated interaction databases (part 1 of 3)

NPM1 interacts with AAR2 (BioGRID) [PMID 28515276]; AATF (BioGRID) [PMID 33961781]; ABCC1 (IntAct/BioGRID) [PMID 21988832]; ABCF2 (IntAct/BioGRID) [PMID 26496610]; ABT1 (BioGRID) [PMID 33961781, 35271311]; ACACA (BioGRID) [PMID 20431927]; ACE2 (BioGRID) [PMID 36057605, 36584595]; ACSBG1 (IntAct) [PMID 24502978]; ACTB (IntAct/BioGRID) [PMID 15047060, 35831314]; ACTC1 (BioGRID) [PMID 30890647]; ACTG1 (BioGRID) [PMID 34079125]; ACTN4 (BioGRID) [PMID 22351778]; ACY1 (IntAct/BioGRID) [PMID 21988832]; ADAR (BioGRID) [PMID 32433965]; ADARB1 (BioGRID) [PMID 32433965]; AFF1 (BioGRID) [PMID 21030982]; AGO1 (IntAct) [PMID 17932509]; AGO2 (IntAct) [PMID 17932509]; AGR2 (BioGRID) [PMID 23402259]; AGRN (BioGRID) [PMID 29872149]; AHCTF1 (IntAct/BioGRID) [PMID 26496610]; AHCY (IntAct) [PMID 28877994]; AHSA1 (IntAct) [PMID 24502978]; AIM2 (IntAct/BioGRID) [PMID 30021884]; AIMP2 (BioGRID) [PMID 35546148].
NPM1 interacts with AIP (BioGRID) [PMID 34079125]; AJUBA (BioGRID) [PMID 20133701]; AKAP11 (BioGRID) [PMID 23402259]; AKT1 (BioGRID) [PMID 16417524, 18931307]; ALK (IntAct/HPRD) [PMID 11888936, 12748172, 14968112]; ALKBH4 (BioGRID) [PMID 34079125]; ALOX15B (BioGRID) [PMID 32296183]; ALX1 (BioGRID) [PMID 32296183]; ANAPC10 (HPRD) [PMID 15456888]; ANKS3 (IntAct/BioGRID) [PMID 30021884]; ANLN (BioGRID) [PMID 31586073]; ANXA1 (IntAct) [PMID 15047060]; ANXA2 (IntAct/BioGRID) [PMID 15047060, 23402259, 25349213]; ANXA6 (IntAct) [PMID 15047060]; APEX1 (BioGRID) [PMID 19188445, 28986522]; API5 (BioGRID) [PMID 27684187]; APP (BioGRID) [PMID 21832049]; ARAF (BioGRID) [PMID 29777862]; ARF1 (HPRD) [PMID 14636574]; ARHGAP5 (BioGRID) [PMID 23402259]; ARHGAP9 (IntAct) [PMID 14968112]; ARHGEF9 (IntAct/BioGRID) [PMID 30021884]; ARID1A (BioGRID) [PMID 17363140]; ARID5A (BioGRID) [PMID 15941852]; ARIH2 (BioGRID) [PMID 31253590].
NPM1 interacts with ARL4D (BioGRID) [PMID 35844135]; ARMCX3 (BioGRID) [PMID 22863883]; ARRB1 (IntAct/BioGRID) [PMID 17620599]; ARRB2 (IntAct/BioGRID) [PMID 17620599]; ASCC2 (BioGRID) [PMID 35271311]; ASCC3 (BioGRID) [PMID 35271311]; ASPM (IntAct/BioGRID) [PMID 30021884]; ASXL1 (BioGRID) [PMID 32683582]; ASXL2 (BioGRID) [PMID 36180891]; ATAD2 (IntAct) [PMID 24502978]; ATAT1 (IntAct/BioGRID) [PMID 30021884]; ATF1 (BioGRID) [PMID 25192599]; ATF2 (BIND) [PMID 15546613]; ATG13 (BioGRID) [PMID 35271311]; ATM (BioGRID) [PMID 15082766]; ATP5F1A (IntAct/BioGRID) [PMID 15047060, 23402259]; ATP8B2 (BioGRID) [PMID 30532072]; ATR (BioGRID) [PMID 15082766]; ATXN3 (BioGRID) [PMID 30455355]; AURKA (IntAct/BioGRID) [PMID 23443559, 24857377]; AURKB (IntAct/BioGRID) [PMID 24857377, 31586073]; BAG1 (BioGRID) [PMID 9642262, 34428256]; BAG2 (BioGRID) [PMID 23402259]; BANP (BioGRID) [PMID 23402259]; BAP1 (BioGRID) [PMID 34591877, 35446349].
NPM1 interacts with BARD1 (BioGRID/HPRD) [PMID 15184379]; BAZ1B (BioGRID) [PMID 33961781]; BBS4 (BioGRID) [PMID 32296183]; BCAS2 (BioGRID) [PMID 35271311]; BCCIP (IntAct/BioGRID) [PMID 26496610, 35271311]; BCORL1 (BioGRID) [PMID 34079125]; BDP1 (IntAct/BioGRID) [PMID 30021884]; BGLT3 (BioGRID) [PMID 32347575]; BICD1 (IntAct/BioGRID) [PMID 30021884]; BID (BioGRID) [PMID 34079125]; BIRC3 (BioGRID) [PMID 30948266]; BMAL1 (BioGRID) [PMID 11439184]; BMI1 (IntAct) [PMID 34316702]; BMP4 (BioGRID) [PMID 27684187]; BMS1 (BioGRID) [PMID 33961781, 35271311]; BOLA2 (BioGRID) [PMID 23402259]; BOLA2B (BioGRID) [PMID 23402259]; BOP1 (IntAct/BioGRID) [PMID 21326211, 33961781, 35271311]; BRCA1 (BioGRID/HPRD) [PMID 15184379, 26831064]; BRCA2 (BioGRID) [PMID 21084279]; BRD1 (IntAct/BioGRID) [PMID 27142060]; BRD3 (BioGRID) [PMID 31753913]; BRD4 (BioGRID) [PMID 31239290]; BRD7 (BioGRID) [PMID 30940648]; BRIX1 (IntAct/BioGRID) [PMID 26186194, 28514442, 33961781, 35271311].
NPM1 interacts with BSX (IntAct/BioGRID) [PMID 30021884]; BTF3 (BioGRID) [PMID 33644029]; BTRC (BioGRID) [PMID 36199071]; BUD13 (BioGRID) [PMID 33961781]; BUD23 (IntAct/BioGRID) [PMID 26496610]; BYSL (IntAct/BioGRID) [PMID 26496610]; C18orf21 (BioGRID) [PMID 35271311]; C1QBP (BioGRID) [PMID 23402259]; C1orf35 (BioGRID) [PMID 33961781]; C7orf50 (BioGRID) [PMID 33961781]; C8orf33 (BioGRID) [PMID 35271311]; CACYBP (BioGRID) [PMID 29806702]; CALR (BioGRID) [PMID 35831314]; CALU (BioGRID) [PMID 23402259]; CAMK2A (IntAct/BioGRID) [PMID 31980649]; CAMSAP3 (IntAct/BioGRID) [PMID 30021884]; CAND1 (IntAct/BioGRID) [PMID 21145461]; CAPRIN2 (IntAct/BioGRID) [PMID 30021884]; CAPZB (BioGRID) [PMID 35271311]; CASC3 (BioGRID) [PMID 35271311]; CASKIN1 (IntAct/BioGRID) [PMID 14968112]; CAVIN1 (BioGRID) [PMID 23402259]; CAVIN2 (BioGRID) [PMID 23402259]; CBX2 (IntAct/BioGRID) [PMID 21282530]; CBX3 (BioGRID) [PMID 25349213].
NPM1 interacts with CBX4 (BioGRID) [PMID 21282530]; CBX5 (BioGRID) [PMID 24821728]; CBX8 (IntAct/BioGRID) [PMID 21282530]; CCDC124 (BioGRID) [PMID 35271311]; CCDC137 (IntAct/BioGRID) [PMID 26186194, 28514442, 33961781, 35271311]; CCDC140 (BioGRID) [PMID 33961781]; CCDC190 (IntAct/BioGRID) [PMID 30021884]; CCDC59 (BioGRID) [PMID 35271311]; CCDC8 (BioGRID) [PMID 24711643, 35271311]; CCDC86 (IntAct/BioGRID) [PMID 26496610, 35271311]; CCL13 (IntAct/BioGRID) [PMID 30021884]; CCND3 (BioGRID) [PMID 12482873]; CCNDBP1 (BioGRID) [PMID 32296183]; CCNF (BioGRID) [PMID 33729478, 36114006]; CCNT1 (BioGRID) [PMID 27684187]; CCT2 (BioGRID) [PMID 23402259]; CD24 (BioGRID) [PMID 25600590]; CD247 (IntAct) [PMID 24502978]; CD4 (IntAct/BioGRID) [PMID 15047060]; CD81 (BioGRID) [PMID 23463506]; CDC14A (BioGRID) [PMID 14968112]; CDC14B (IntAct) [PMID 14968112]; CDC37 (BioGRID) [PMID 23402259]; CDC5L (IntAct) [PMID 20467437]; CDC6 (BIND) [PMID 16109380].
NPM1 interacts with CDK1 (BioGRID/HPRD) [PMID 12058066, 15644315]; CDK13 (IntAct) [PMID 14968112]; CDK2 (BioGRID/HPRD) [PMID 11278991, 18243139]; CDK5RAP3 (BioGRID) [PMID 20164180]; CDK7 (BioGRID) [PMID 36042349]; CDK9 (BioGRID) [PMID 26209609]; CDKN1A (BioGRID) [PMID 15964625, 19221506]; CDKN2A (IntAct/DIP/BioGRID) [PMID 14636574, 15989956, 16679321, 16957780, 18259216, 20308430 and 5 more]; CDT1 (BioGRID) [PMID 18162579]; CEBPA (BioGRID) [PMID 23898169]; CEBPZ (BioGRID) [PMID 26186194, 33961781]; CENPA (IntAct/DIP/BioGRID) [PMID 16622419, 19410544, 19410545, 20080577, 34079125]; CENPC (IntAct/BioGRID) [PMID 26186194, 28514442, 33961781]; CENPF (IntAct/BioGRID) [PMID 14968112]; CENPI (IntAct/BioGRID) [PMID 30021884]; CENPV (BioGRID) [PMID 26186194, 33961781]; CENPW (BioGRID) [PMID 28920929]; CEP152 (BioGRID) [PMID 23402259]; CEP63 (IntAct/BioGRID) [PMID 30021884, 35709258]; CEP83 (BioGRID) [PMID 30532072]; CFAP54 (IntAct/BioGRID) [PMID 30021884]; CFAP96 (IntAct/BioGRID) [PMID 30021884]; CFL1 (BioGRID) [PMID 23402259]; CFLAR (IntAct) [PMID 24502978]; CFTR (IntAct) [PMID 29924966, 31324722, 36012204].
NPM1 interacts with CGGBP1 (IntAct/BioGRID) [PMID 26496610]; CHAF1A (IntAct) [PMID 19410544]; CHCHD3 (BioGRID) [PMID 23402259]; CHCHD4 (BioGRID) [PMID 23402259]; CHCHD6 (BioGRID) [PMID 23402259]; CHD1 (IntAct/BioGRID) [PMID 26496610]; CHD3 (BioGRID) [PMID 28977666]; CHD4 (IntAct/BioGRID) [PMID 28977666, 30021884]; CHEK1 (BioGRID) [PMID 19694479]; CHMP4B (BioGRID) [PMID 31586073]; CHMP4C (BioGRID) [PMID 31586073]; CIC (BioGRID) [PMID 29844126]; CIT (BioGRID) [PMID 31586073]; CLK1 (BioGRID) [PMID 26167880]; CLOCK (BioGRID) [PMID 11439184]; CLTC (BioGRID) [PMID 23402259, 35831314]; CMAS (BioGRID) [PMID 35271311]; CMSS1 (BioGRID) [PMID 35271311]; CMTR1 (BioGRID) [PMID 30320910]; CNBP (IntAct) [PMID 17353931]; CNOT10 (BioGRID) [PMID 35271311]; CNOT11 (BioGRID) [PMID 35271311]; COL8A1 (IntAct/BioGRID) [PMID 30021884]; COPB1 (BioGRID) [PMID 23402259]; COPE (BioGRID) [PMID 23402259].
NPM1 interacts with COPG1 (BioGRID) [PMID 23402259]; COPS2 (BioGRID) [PMID 17438371]; COPS5 (IntAct/BioGRID) [PMID 21145461]; COPS6 (IntAct/BioGRID) [PMID 21145461]; COX8A (IntAct/BioGRID) [PMID 25416956, 34079125]; CPSF1 (IntAct/BioGRID) [PMID 21822216]; CPSF2 (BioGRID) [PMID 21822216]; CPSF3 (IntAct/BioGRID) [PMID 21822216]; CPSF4 (IntAct/BioGRID) [PMID 21822216]; CPSF6 (BioGRID) [PMID 21822216]; CREBBP (BioGRID) [PMID 17475621, 18443043]; CRNKL1 (BioGRID) [PMID 35271311]; CRY1 (IntAct/BioGRID) [PMID 23133559, 25756610]; CSK (BioGRID) [PMID 34079125]; CSNK2A1 (BIND/IntAct/BioGRID) [PMID 15893730, 22113938, 35271311]; CSNK2A2 (BioGRID) [PMID 35271311]; CSNK2B (BIND/BioGRID) [PMID 15893730, 23402259]; CSTF3 (IntAct) [PMID 21822216]; CTBP1 (IntAct) [PMID 31041561]; CTCF (BioGRID/HPRD) [PMID 14759373, 19450526, 30459231, 33961781, 35271311, 35831314]; CTDP1 (BIND) [PMID 15893730]; CTNNB1 (BioGRID) [PMID 27684187, 35831314]; CTNNBL1 (BioGRID) [PMID 21385873]; CTTN (IntAct/BioGRID) [PMID 23402259, 28877994]; CUL1 (IntAct/BioGRID) [PMID 21145461].
NPM1 interacts with CUL2 (IntAct/BioGRID) [PMID 21145461]; CUL3 (IntAct/BioGRID) [PMID 21145461, 35563538]; CUL4A (IntAct/BioGRID) [PMID 21145461]; CUL4B (BioGRID) [PMID 28225217]; CUL5 (IntAct/BioGRID) [PMID 21145461]; CUL7 (BioGRID) [PMID 24711643]; CYFIP1 (BioGRID) [PMID 35271311]; CYLD (BioGRID) [PMID 27591049]; DCAF10 (BioGRID) [PMID 37689310]; DCAF13 (BioGRID) [PMID 35271311]; DCAF4 (BioGRID) [PMID 37689310]; DCUN1D1 (IntAct/BioGRID) [PMID 21145461]; DDRGK1 (BioGRID) [PMID 32160526, 32807901]; DDX1 (IntAct/BioGRID) [PMID 26496610]; DDX10 (BioGRID) [PMID 33961781]; DDX17 (DIP/HPRD) [PMID 15848144, 20080577]; DDX18 (BioGRID) [PMID 35271311]; DDX21 (IntAct/BioGRID) [PMID 20431927, 22939629, 26186194, 28514442]; DDX23 (BioGRID/HPRD) [PMID 15848144, 34079125]; DDX24 (IntAct/BioGRID) [PMID 26186194, 26496610, 28514442, 33961781, 35864588]; DDX27 (IntAct/BioGRID) [PMID 26186194, 28514442, 33961781, 35271311]; DDX31 (IntAct/BioGRID) [PMID 26186194, 28514442, 33961781]; DDX3X (IntAct/DIP/BioGRID) [PMID 15047060, 20080577, 23402259, 26496610]; DDX47 (IntAct/BioGRID) [PMID 26496610]; DDX5 (IntAct/DIP/HPRD) [PMID 15047060, 15848144, 20080577].
NPM1 interacts with DDX50 (IntAct/BioGRID) [PMID 26496610, 33961781]; DDX51 (IntAct/BioGRID) [PMID 28514442, 33961781]; DDX52 (BioGRID) [PMID 33961781]; DDX54 (BioGRID) [PMID 26186194, 33961781, 35271311]; DDX55 (BioGRID) [PMID 35271311]; DDX56 (IntAct/BioGRID) [PMID 26186194, 28514442, 33961781]; DECR1 (IntAct/BioGRID) [PMID 26496610]; DET1 (BioGRID) [PMID 37689310]; DGKZ (IntAct) [PMID 14968112]; DHRS2 (IntAct) [PMID 15047060]; DHX15 (BioGRID) [PMID 23402259]; DHX29 (IntAct/BioGRID) [PMID 26496610, 35271311]; DHX30 (BioGRID) [PMID 35271311]; DHX36 (BioGRID) [PMID 35271311]; DHX37 (BioGRID) [PMID 35271311]; DHX57 (IntAct/BioGRID) [PMID 26496610, 35271311]; DHX9 (IntAct/HPRD) [PMID 15848144, 24502978]; DICER1 (BioGRID) [PMID 23402259]; DIDO1 (BioGRID) [PMID 30931476]; DIMT1 (BioGRID) [PMID 27684187]; DISC1 (IntAct/BioGRID) [PMID 29961565]; DKC1 (BioGRID) [PMID 33961781]; DNAJA1 (BioGRID) [PMID 23402259]; DNAJA2 (BioGRID) [PMID 23402259]; DNAJB4 (BioGRID) [PMID 20145123].
NPM1 interacts with DNAJC10 (BioGRID) [PMID 34079125]; DNAJC13 (BioGRID) [PMID 23402259]; DNAJC19 (BioGRID) [PMID 33957083]; DNAJC2 (BioGRID) [PMID 33957083]; DNAJC25 (BioGRID) [PMID 33957083]; DNASE1L3 (IntAct) [PMID 24502978]; DNHD1 (IntAct) [PMID 24502978]; DNTTIP2 (BioGRID) [PMID 33961781]; DOCK4 (BioGRID) [PMID 23402259]; DOT1L (IntAct/BioGRID) [PMID 20431927, 26496610, 35850772]; DR1 (BIND) [PMID 15893730]; DRAP1 (BIND) [PMID 15893730]; DSG4 (BioGRID) [PMID 30532072]; DSP (DIP/BioGRID) [PMID 20080577, 35831314]; DSTN (BioGRID) [PMID 23402259]; DUSP11 (BioGRID) [PMID 33961781]; DUX4 (IntAct/BioGRID) [PMID 26816005]; DYNC1I2 (IntAct/BioGRID) [PMID 30021884]; DYRK1A (BioGRID) [PMID 30773093]; DYRK2 (BioGRID) [PMID 19287380]; DZIP1 (BioGRID) [PMID 23402259]; E2F1 (BIND/BioGRID) [PMID 15706352, 24608861]; E2F2 (BIND) [PMID 15706352]; E2F3 (BIND) [PMID 15706352]; E2F4 (BIND) [PMID 11799067, 15525513, 15706352, 15782160].
NPM1 interacts with EBNA1BP2 (IntAct/BioGRID) [PMID 26186194, 28514442, 33961781, 35271311]; ECT2 (BioGRID) [PMID 31586073, 32929379]; EDC4 (BioGRID) [PMID 35271311]; EEF1A1 (BioGRID) [PMID 23402259]; EEF1B2 (IntAct/BioGRID) [PMID 15047060, 23402259]; EEF1D (BioGRID) [PMID 23402259]; EEF1G (IntAct/BioGRID) [PMID 23402259, 24502978, 35831314]; EEF2 (BioGRID) [PMID 23402259]; EFTUD2 (BioGRID/HPRD) [PMID 15848144, 28515276]; EGFR (IntAct/BioGRID) [PMID 24780295]; EIF1AX (IntAct/BioGRID) [PMID 26496610]; EIF1B (BioGRID) [PMID 35271311]; EIF2AK2 (IntAct/BioGRID/HPRD) [PMID 12882984, 16957780, 33961781]; EIF2B4 (BioGRID) [PMID 35271311]; EIF2S1 (BioGRID) [PMID 23402259]; EIF2S2 (BioGRID) [PMID 27082860]; EIF2S3 (BioGRID) [PMID 35271311]; EIF3A (IntAct/BioGRID) [PMID 26496610, 35271311]; EIF3B (IntAct) [PMID 15047060]; EIF3C (IntAct/BioGRID) [PMID 15047060, 26496610, 35271311, 35831314]; EIF3D (IntAct) [PMID 15047060]; EIF3E (IntAct/BioGRID) [PMID 15047060, 21988832, 23402259, 26496610]; EIF3F (BioGRID) [PMID 35271311]; EIF3G (BioGRID) [PMID 23402259]; EIF3H (BioGRID) [PMID 23402259, 35831314].
NPM1 interacts with EIF3I (IntAct/BioGRID) [PMID 15047060, 23402259, 35831314]; EIF3K (IntAct/BioGRID) [PMID 15047060, 35271311]; EIF3L (IntAct/BioGRID) [PMID 26496610, 35831314]; EIF3M (IntAct/BioGRID) [PMID 15047060, 23402259, 35271311, 35831314]; EIF4A1 (DIP/BioGRID) [PMID 20080577, 23402259, 35271311]; EIF4A2 (IntAct/BioGRID) [PMID 15047060, 35271311]; EIF4B (IntAct) [PMID 14968112]; EIF4G1 (BioGRID) [PMID 35271311]; EIF4G2 (IntAct/BioGRID) [PMID 26496610]; EIF5A (IntAct/BioGRID) [PMID 23402259, 24502978]; EIF6 (BioGRID) [PMID 35271311]; ELAVL1 (HPRD) [PMID 15848144]; ELF4 (BioGRID) [PMID 23393136]; ELMO2 (BioGRID) [PMID 23402259]; EMC9 (BioGRID) [PMID 35271311]; EMG1 (IntAct/BioGRID) [PMID 26496610]; ENO1 (IntAct/BioGRID) [PMID 15047060, 23402259]; ENY2 (BioGRID) [PMID 35271311]; EP300 (BioGRID) [PMID 11980644, 16107701, 17475621, 29746960, 33742100]; EPAS1 (BioGRID) [PMID 23402259]; EPB41L5 (BioGRID) [PMID 33961781, 35271311]; EPHA1 (IntAct) [PMID 14968112]; EPHB3 (IntAct) [PMID 14968112]; EPRS1 (IntAct/BioGRID) [PMID 30021884]; ERCC3 (BIND) [PMID 15893730].
NPM1 interacts with ERG (BioGRID) [PMID 24591637]; ESF1 (BioGRID) [PMID 33961781]; ESR1 (IntAct/BioGRID) [PMID 20308691, 20348541, 21182205, 33731348]; ESR2 (IntAct/BioGRID) [PMID 21951318]; EWSR1 (IntAct/BioGRID) [PMID 24502978, 24999758]; EXOSC10 (IntAct/BioGRID) [PMID 26496610, 35271311]; EXOSC2 (BioGRID) [PMID 35271311]; EXOSC3 (BioGRID) [PMID 35271311]; EXOSC5 (BioGRID) [PMID 35271311]; EXOSC8 (BioGRID) [PMID 35271311]; EZH2 (BioGRID) [PMID 17560333, 36517590]; FABP5 (BioGRID) [PMID 30532072]; FAF1 (BioGRID) [PMID 28443643]; FAM111A (BioGRID) [PMID 33961781]; FAM90A1 (IntAct) [PMID 35016035]; FAM98A (IntAct/BioGRID) [PMID 26496610]; FAM9A (IntAct/BioGRID) [PMID 30021884]; FANCA (BioGRID) [PMID 20864535]; FANCC (BioGRID) [PMID 20864535]; FANCD2 (BioGRID) [PMID 31180492]; FARSB (IntAct) [PMID 15047060]; FAS (BioGRID) [PMID 21803845]; FASN (BioGRID) [PMID 23402259]; FAU (IntAct/BioGRID) [PMID 26496610, 35271311]; FBL (IntAct/BioGRID/HPRD) [PMID 9548374, 15848144, 26496610, 33961781, 34079125].
NPM1 interacts with FBP1 (BioGRID) [PMID 32041737]; FBXO25 (BioGRID) [PMID 20473970]; FBXO6 (BioGRID) [PMID 22268729]; FBXW7 (BioGRID) [PMID 28920929, 33658012]; FGD6 (BioGRID) [PMID 23402259]; FGFR1 (BioGRID) [PMID 22539306]; FILIP1 (IntAct/BioGRID) [PMID 30021884]; FLNA (DIP/BioGRID) [PMID 20080577, 23402259]; FLNB (BioGRID) [PMID 23402259]; FLNC (BioGRID) [PMID 23402259]; FMNL1 (BioGRID) [PMID 23182705]; FMR1 (IntAct/BioGRID) [PMID 32525608, 35271311]; FN1 (IntAct/BioGRID) [PMID 19738201, 21988832]; FN3K (IntAct) [PMID 14968112]; FOLR1 (BioGRID) [PMID 34185411]; FOS (IntAct) [PMID 35140242]; FOXM1 (BIND) [PMID 15654331]; FOXO1 (BioGRID) [PMID 11353774]; FST (IntAct/BioGRID) [PMID 30021884]; FTSJ3 (IntAct/BioGRID) [PMID 26186194, 28514442, 33961781, 35271311]; FUS (IntAct/BioGRID) [PMID 25192599, 27460707]; FXR2 (BioGRID) [PMID 35271311]; FYN (IntAct/BioGRID) [PMID 31980649]; FYTTD1 (BioGRID) [PMID 33961781]; FZR1 (BioGRID) [PMID 33306668].
NPM1 interacts with G3BP1 (IntAct/BioGRID) [PMID 26496610, 35271311]; G3BP2 (BioGRID) [PMID 35271311]; GABARAP (IntAct) [PMID 20562859]; GABARAPL1 (IntAct) [PMID 20562859]; GABARAPL2 (IntAct) [PMID 20562859]; GADD45A (BioGRID/HPRD) [PMID 10872826, 15644315, 16772293]; GADD45G (BioGRID) [PMID 10872826]; GAK (IntAct) [PMID 14968112]; GAN (BioGRID) [PMID 26460568]; GAPDH (IntAct/BioGRID) [PMID 15047060, 23027902, 23402259, 34079125]; GEMIN5 (BioGRID) [PMID 35271311]; GET3 (BioGRID) [PMID 35831314]; GGA1 (IntAct) [PMID 37219487]; GGA2 (IntAct) [PMID 37219487]; GH1 (IntAct) [PMID 17353931]; GHET1 (BioGRID) [PMID 30988076]; GID8 (BioGRID) [PMID 23402259]; GINS1 (BioGRID) [PMID 36065190]; GLI1 (BioGRID) [PMID 26603838]; GLUD2 (BioGRID) [PMID 34079125]; GLYR1 (IntAct/BioGRID) [PMID 26186194, 28514442, 33961781, 35271311]; GNAI2 (IntAct/BioGRID) [PMID 15047060, 21988832]; GNL2 (IntAct/BioGRID) [PMID 26186194, 26496610, 28514442, 33961781, 35271311]; GNL3 (IntAct/BioGRID) [PMID 18448670, 26496610]; GOLGA2 (BioGRID) [PMID 23402259].
NPM1 interacts with GOLGA3 (BioGRID) [PMID 23402259]; GPATCH4 (BioGRID) [PMID 26186194, 35271311]; GPC1 (BioGRID) [PMID 27576135]; GPC3 (IntAct/BioGRID) [PMID 30021884]; GPC6 (BioGRID) [PMID 29806702]; GRB2 (BIND/IntAct/BioGRID/HPRD) [PMID 8633037, 9819383, 12577067, 14968112]; GRB7 (IntAct/BioGRID) [PMID 14968112]; GRHL1 (IntAct) [PMID 35013237]; GRN (BioGRID) [PMID 23402259]; GRWD1 (BioGRID) [PMID 23402259, 35271311, 37689310]; GTF2F1 (BIND) [PMID 15893730]; GTF2I (BioGRID) [PMID 30532072]; GTF3C1 (BioGRID) [PMID 35271311]; GTF3C4 (BioGRID) [PMID 35271311]; GTPBP4 (IntAct/BioGRID) [PMID 26186194, 26496610, 28514442, 33961781, 35271311]; GZF1 (BioGRID) [PMID 17674968]; GZMM (BioGRID) [PMID 19103589]; H1-0 (BioGRID) [PMID 30532072]; H1-1 (BioGRID) [PMID 20431927]; H1-10 (IntAct/BioGRID/HPRD) [PMID 15848144, 20431927, 26496610, 35271311]; H1-2 (IntAct/BioGRID/HPRD) [PMID 15848144, 20431927, 26496610]; H1-3 (BioGRID) [PMID 26496610]; H1-4 (IntAct) [PMID 26496610]; H1-5 (IntAct/BioGRID) [PMID 25349213, 26496610]; H2AC1 (BioGRID) [PMID 25349213, 30532072].
NPM1 interacts with H2AC18 (HPRD) [PMID 14759373]; H2AC19 (HPRD) [PMID 14759373]; H2AC20 (BioGRID) [PMID 16107701]; H2AC21 (BioGRID) [PMID 30532072]; H2AC4 (BioGRID) [PMID 34079125]; H2AC6 (BioGRID) [PMID 30532072]; H2AC8 (BioGRID) [PMID 34079125]; H2AX (IntAct/BioGRID) [PMID 16522924, 26186194, 28514442, 33961781, 35831314]; H2AZ1 (HPRD) [PMID 14759373]; H2AZ2 (IntAct/BioGRID) [PMID 24502978, 26496610, 30532072]; H2BC10 (IntAct/BioGRID) [PMID 15047060, 26496610, 30532072, 34079125]; H2BC14 (BioGRID) [PMID 35831314]; H2BC20P (IntAct/BioGRID) [PMID 30021884]; H2BC21 (IntAct/BioGRID) [PMID 16107701, 26496610]; H2BC3 (BioGRID) [PMID 25349213]; H2BC4 (IntAct/BioGRID) [PMID 15047060, 26496610, 30532072, 34079125]; H2BC6 (IntAct/BioGRID) [PMID 15047060, 26496610, 30532072, 34079125]; H2BC7 (IntAct/BioGRID) [PMID 15047060, 26496610, 30532072, 34079125]; H2BC8 (IntAct/BioGRID) [PMID 15047060, 26496610, 30532072, 34079125]; H3-4 (BioGRID/HPRD) [PMID 11602260, 30532072]; H3C1 (IntAct/DIP/BioGRID) [PMID 16107701, 18259216, 20080577, 25349213, 26527279, 29568061 and 1 more]; H3C10 (IntAct/DIP/BioGRID) [PMID 16107701, 18259216, 20080577, 25349213, 26527279, 29568061 and 1 more]; H3C11 (IntAct/DIP/BioGRID) [PMID 16107701, 18259216, 20080577, 25349213, 26527279, 29568061 and 1 more]; H3C12 (IntAct/DIP/BioGRID) [PMID 16107701, 18259216, 20080577, 25349213, 26527279, 29568061 and 1 more]; H3C2 (IntAct/DIP/BioGRID) [PMID 16107701, 18259216, 20080577, 25349213, 26527279, 29568061 and 1 more].
NPM1 interacts with H3C3 (IntAct/DIP/BioGRID) [PMID 16107701, 18259216, 20080577, 25349213, 26527279, 29568061 and 1 more]; H3C4 (IntAct/DIP/BioGRID) [PMID 16107701, 18259216, 20080577, 25349213, 26527279, 29568061 and 1 more]; H3C6 (IntAct/DIP/BioGRID) [PMID 16107701, 18259216, 20080577, 25349213, 26527279, 29568061 and 1 more]; H3C7 (IntAct/DIP/BioGRID) [PMID 16107701, 18259216, 20080577, 25349213, 26527279, 29568061 and 1 more]; H3C8 (IntAct/DIP/BioGRID) [PMID 16107701, 18259216, 20080577, 25349213, 26527279, 29568061 and 1 more]; H4C1 (IntAct/BioGRID) [PMID 16107701, 19862764, 20080577, 24502978, 29104064, 30804502 and 2 more]; H4C11 (IntAct/BioGRID) [PMID 16107701, 19862764, 20080577, 24502978, 29104064, 30804502 and 2 more]; H4C12 (IntAct/BioGRID) [PMID 16107701, 19862764, 20080577, 24502978, 29104064, 30804502 and 2 more]; H4C13 (IntAct/BioGRID) [PMID 16107701, 19862764, 20080577, 24502978, 29104064, 30804502 and 2 more]; H4C14 (IntAct/BioGRID) [PMID 16107701, 19862764, 20080577, 24502978, 29104064, 30804502 and 2 more]; H4C15 (IntAct/BioGRID) [PMID 16107701, 19862764, 20080577, 24502978, 29104064, 30804502 and 2 more]; H4C16 (IntAct/BioGRID) [PMID 16107701, 19862764, 20080577, 24502978, 29104064, 30804502 and 2 more]; H4C2 (IntAct/BioGRID) [PMID 16107701, 19862764, 20080577, 24502978, 29104064, 30804502 and 2 more]; H4C3 (IntAct/BioGRID) [PMID 16107701, 19862764, 20080577, 24502978, 29104064, 30804502 and 2 more]; H4C4 (IntAct/BioGRID) [PMID 16107701, 19862764, 20080577, 24502978, 29104064, 30804502 and 2 more]; H4C5 (IntAct/BioGRID) [PMID 16107701, 19862764, 20080577, 24502978, 29104064, 30804502 and 2 more]; H4C6 (IntAct/BioGRID) [PMID 16107701, 19862764, 20080577, 24502978, 29104064, 30804502 and 2 more]; H4C8 (IntAct/BioGRID) [PMID 16107701, 19862764, 20080577, 24502978, 29104064, 30804502 and 2 more]; H4C9 (IntAct/BioGRID) [PMID 16107701, 19862764, 20080577, 24502978, 29104064, 30804502 and 2 more]; HABP4 (IntAct) [PMID 19523114]; HACE1 (BioGRID) [PMID 19350571]; HAND2 (BioGRID/HPRD) [PMID 11812799]; HDAC1 (IntAct/BioGRID) [PMID 17318229, 23898169]; HDAC2 (IntAct/BioGRID) [PMID 17318229, 18073335, 21383775]; HDAC3 (BioGRID) [PMID 12943985].
NPM1 interacts with HDAC4 (BioGRID) [PMID 12943985]; HDAC5 (BioGRID) [PMID 21081666]; HDAC6 (BioGRID) [PMID 26643866, 35676659]; HEATR3 (BioGRID) [PMID 35271311]; HEMGN (IntAct/BioGRID) [PMID 22712502, 24740910]; HERC5 (BioGRID) [PMID 35271311]; HEXIM1 (BioGRID) [PMID 29845934]; HIVEP1 (IntAct/BioGRID) [PMID 30021884]; HIVEP2 (BioGRID) [PMID 21822216]; HJURP (IntAct/DIP/BioGRID) [PMID 19410544, 20080577, 26186194, 28514442, 33961781]; HLA-B (IntAct) [PMID 17353931]; HLCS (BioGRID) [PMID 34079125]; HMGA1 (BioGRID) [PMID 10428834, 16293633, 18850631]; HMGA2 (BioGRID) [PMID 16293633, 18850631, 35831314]; HMGB1 (IntAct/BioGRID) [PMID 29721183]; HMGN4 (IntAct/BioGRID) [PMID 30021884]; HNRNPA0 (BioGRID) [PMID 23402259, 30532072]; HNRNPA1 (IntAct/BioGRID/HPRD) [PMID 15047060, 15848144, 25349213]; HNRNPA2B1 (IntAct/BioGRID/HPRD) [PMID 15047060, 15848144, 25349213, 35831314]; HNRNPA3 (IntAct/HPRD) [PMID 15848144, 24502978]; HNRNPC (BioGRID/HPRD) [PMID 15848144, 35831314]; HNRNPD (IntAct/BioGRID) [PMID 15047060, 25349213]; HNRNPH1 (IntAct/BioGRID) [PMID 15047060, 21822216, 24502978]; HNRNPK (BioGRID/HPRD) [PMID 15848144, 30532072]; HNRNPL (HPRD) [PMID 15848144].